GO term: carbohydrate derivative binding
Species: Dictyostelium discoideum
Database: Gene Ontology annotations
Description: Binding to a carbohydrate derivative.
Identifier: GO:0097367
Parent terms: is a binding
Child terms with annotated genes: lipopolysaccharide binding (1); nucleoside binding (3); chitin binding (4); galactoside binding (1); ribonucleotide binding (985); N-acetylgalactosamine binding (12); fructose-6-phosphate binding (2); poly-ADP-D-ribose binding (1); lipooligosaccharide binding (2)
Aspect: molecular function
Further genes annotated only to more specific terms: 1006
Evidence codes: IEA electronic annotation

Genes annotated directly (3):
- gpi (glucose-6-phosphate isomerase): enables, IEA
- DDB_G0268786 (hypothetical protein): enables, IEA
- DDB_G0286603 (glucosamine-fructose-6-phosphate aminotransferase): enables, IEA
